cholesterol homeostasis
Mus musculus, Gene Ontology annotations

Any process involved in the maintenance of an internal steady state of cholesterol within an organism or cell.

Identifier: GO:0042632
Parent terms: is a sterol homeostasis
Aspect: biological process
Evidence codes: IBA biological aspect of ancestor; IDA direct assay; IEA electronic annotation; IGI genetic interaction; IMP mutant phenotype; ISO sequence orthology; ISS sequence or structural similarity; TAS traceable author statement

Genes annotated directly (87):
- Pcsk9 (proprotein convertase subtilisin/kexin type 9): involved in, IEA; ISO; ISS PMID:12552133
- Hpn (hepsin): acts upstream of or within, IMP PMID:22912808
- Plpp6 (phospholipid phosphatase 6): involved in, IMP PMID:36238896
- Furin (furin, paired basic amino acid cleaving enzyme): acts upstream of, ISO
- Fgfr4 (fibroblast growth factor receptor 4): involved in, IMP PMID:10809780
- Rora (RAR-related orphan receptor alpha): involved in, IMP PMID:18055760
- Plscr3 (phospholipid scramblase 3): acts upstream of or within, IMP PMID:15328404
- Abcg8 (ATP binding cassette subfamily G member 8): acts upstream of or within, IMP PMID:15040800 | involved in, IBA; IEA; ISO
- Apoe (apolipoprotein E): acts upstream of or within, IGI with Apob PMID:11120757; IMP PMID:1423598; IGI with Apob PMID:16230502; IMP PMID:7798939 | involved in, IMP PMID:23741427; IEA; ISO
- Mylip (myosin regulatory light chain interacting protein): involved in, IMP PMID:19520913
- Cd24a (CD24a antigen): involved in, IMP PMID:16390867
- Ampd2 (adenosine monophosphate deaminase 2): acts upstream of or within, IMP PMID:18974039; IMP PMID:25361754
- Gpihbp1 (GPI-anchored HDL-binding protein 1): involved in, IMP PMID:17403372
- Minar2 (membrane integral NOTCH2 associated receptor 2): involved in, ISS
- Angptl3 (angiopoietin-like 3): involved in, IMP PMID:17110602; IBA; IEA; ISO
- Fabp1 (fatty acid binding protein 1, liver): acts upstream of or within, IMP (occurs in liver) PMID:16123197; IMP (occurs in liver) PMID:19815623
- Mir33 (microRNA 33): acts upstream of or within, IGI with Srebf2 PMID:20466882
- Abca2 (ATP-binding cassette, sub-family A member 2): involved in, ISS
- Ttc39b (tetratricopeptide repeat domain 39B): involved in, IMP PMID:27383786; IBA
- Soat2 (sterol O-acyltransferase 2): involved in, IEA
- Med13 (mediator complex subunit 13): involved in, IDA (occurs in heart) PMID:22541436
- Cav1 (caveolin 1, caveolae protein): acts upstream of or within, IMP PMID:16603689
- Sirt1 (sirtuin 1): involved in, IMP PMID:17936707
- G6pc1 (glucose-6-phosphatase catalytic subunit 1): acts upstream of or within, IMP PMID:10625614; IMP PMID:8640227
- Alms1 (ALMS1, centrosome and basal body associated): acts upstream of or within, IMP PMID:17206865
- Abca5 (ATP-binding cassette, sub-family A member 5): involved in, ISS; IEA; ISO
- Xbp1 (X-box binding protein 1): involved in, IMP PMID:18556558
- Tsku (tsukushi, small leucine rich proteoglycan): involved in, IMP PMID:31391339
- Negr1 (neuronal growth regulator 1): acts upstream of or within, IMP PMID:27940359; ISO PMID:27940359
- Soat1 (sterol O-acyltransferase 1): involved in, IEA; ISS; ISO
- Ehd1 (EH-domain containing 1): involved in, IMP PMID:17451652
- Nr5a2 (nuclear receptor subfamily 5, group A, member 2): acts upstream of or within, IMP PMID:15014077
- Ccdc22 (coiled-coil domain containing 22): acts upstream of or within, ISO PMID:26965651
- Npc2 (NPC intracellular cholesterol transporter 2): involved in, IEA; ISO; ISS PMID:12719428
- Apob (apolipoprotein B): acts upstream of or within, IGI with Apoe PMID:11120757; IGI with Ldlr PMID:11120757; IGI with Apoe PMID:16230502; IMP PMID:7878058; 4 more | involved in, IBA; IEA; ISO
- Gphr (golgi pH regulator): involved in, IMP PMID:36056653
- Abcg4 (ATP binding cassette subfamily G member 4): involved in, IMP PMID:17916878; IBA
- Washc5 (WASH complex subunit 5): acts upstream of or within, ISO PMID:26965651
- Nr1d1 (nuclear receptor subfamily 1, group D, member 1): involved in, IMP PMID:19721697
- Malrd1 (MAM and LDL receptor class A domain containing 1): acts upstream of or within, IMP PMID:10744778
- Nr1h3 (nuclear receptor subfamily 1, group H, member 3): involved in, IGI with Apoe PMID:17657314; IMP PMID:18055760; IBA; IEA; 1 more
- Ldlr (low density lipoprotein receptor): acts upstream of or within, IGI with Apob PMID:11120757; IMP PMID:12746448; IMP (occurs in plasma) PMID:23580231; IMP PMID:9788969 | involved in, IGI with RNAcentral:URS0000070CD2_10090 (occurs in liver) PMID:25524771; IBA; IEA; ISO
- Nfe2l1 (nuclear factor, erythroid derived 2,-like 1): acts upstream of or within, IMP PMID:29149604
- Lipc (lipase C, hepatic type): acts upstream of or within, IGI with Apoa2 PMID:10357838 | involved in, IBA; IEA; ISO
- Mttp (microsomal triglyceride transfer protein): acts upstream of or within, IMP PMID:10713055 | involved in, IBA; IEA
- Pex2 (peroxisomal biogenesis factor 2): acts upstream of or within, IMP PMID:14673138
- Scd1 (stearoyl-Coenzyme A desaturase 1): involved in, TAS PMID:11090130
- Fabp3 (fatty acid binding protein 3, muscle and heart): involved in, IMP (occurs in brain) PMID:15835924
- Ldah (lipid droplet associated hydrolase): involved in, IMP PMID:24357060; IMP PMID:28578400; IBA; IEA; 1 more
- Pla2g10 (phospholipase A2, group X): involved in, IMP PMID:20844270
- Il18 (interleukin 18): involved in, IMP PMID:12829194
- Commd9 (COMM domain containing 9): acts upstream of or within, IMP PMID:26965651
- Nr1h2 (nuclear receptor subfamily 1, group H, member 2): involved in, IDA PMID:17657314; IMP PMID:18055760; IBA; IEA
- Npc1l1 (NPC1 like intracellular cholesterol transporter 1): acts upstream of or within, IMP PMID:14976318 | involved in, IBA
- Slco1a6 (solute carrier organic anion transporter family, member 1a6): acts upstream of or within, IMP PMID:20644253
- Slc37a4 (solute carrier family 37 (glucose-6-phosphate transporter), member 4): acts upstream of or within, IMP PMID:16891306
- Nus1 (NUS1 dehydrodolichyl diphosphate synthase subunit): acts upstream of or within, IMP PMID:25066056
- Mia2 (MIA SH3 domain ER export factor 2): acts upstream of or within, IMP PMID:21807889
- Abcb11 (ATP-binding cassette, sub-family B member 11): involved in, IMP PMID:11172067
- Apoa2 (apolipoprotein A-II): acts upstream of or within, IGI with Lipc PMID:10357838; IMP PMID:10357838; IDA PMID:8422330 | involved in, IBA; IEA; ISO
- Lima1 (LIM domain and actin binding 1): involved in, IMP PMID:29880681
- Ldlrap1 (low density lipoprotein receptor adaptor protein 1): acts upstream of or within, IMP PMID:12746448 | involved in, IEA; ISO
- Tmem97 (transmembrane protein 97): involved in, ISS; IEA; ISO
- Pla2g12b (phospholipase A2, group XIIB): acts upstream of or within, IMP PMID:22912808 | involved in, IBA
- Npc1 (NPC intracellular cholesterol transporter 1): involved in, IMP PMID:21896731; ISS; IBA; IEA; 1 more
- Nr1h4 (nuclear receptor subfamily 1, group H, member 4): involved in, IMP PMID:12421815; IBA; ISO; IEA
- Lamtor1 (late endosomal/lysosomal adaptor, MAPK and MTOR activator 1): involved in, IEA; ISS; ISO
- Pcsk5 (proprotein convertase subtilisin/kexin type 5): acts upstream of, ISO
- Srebf2 (sterol regulatory element binding factor 2): acts upstream of or within, IGI with Mir33 PMID:20466882
- Ncor1 (nuclear receptor co-repressor 1): acts upstream of or within, IMP PMID:19052228
- Sec24a (SEC24 homolog A, COPII coat complex component): acts upstream of or within, IMP (occurs in plasma) PMID:23580231
- Errfi1 (ERBB receptor feedback inhibitor 1): acts upstream of or within, IMP PMID:22912762; IMP PMID:25486251
- Tspo (translocator protein): involved in, ISO; IEA
- Hnf4a (hepatic nuclear factor 4, alpha): involved in, IMP PMID:11158324
- Gpr39 (G protein-coupled receptor 39): acts upstream of or within, IMP PMID:17030183
- Gramd1b (GRAM domain containing 1B): involved in, IMP PMID:30220461
- Cyp7a1 (cytochrome P450, family 7, subfamily a, polypeptide 1): involved in, IEA; ISS; IBA; ISO
- Apoc3 (apolipoprotein C-III): involved in, IBA; ISO
- Commd1 (COMM domain containing 1): acts upstream of or within, IMP PMID:26965651; ISO PMID:26965651
- Hsdl2 (hydroxysteroid dehydrogenase like 2): involved in, IDA PMID:38820148; IEA; ISO
- Ephx2 (epoxide hydrolase 2, cytoplasmic): involved in, IDA PMID:18974052; IBA; IEA; ISO
- Gpr180 (G protein-coupled receptor 180): acts upstream of or within, IMP PMID:36726016
- Fabp4 (fatty acid binding protein 4, adipocyte): acts upstream of or within, IMP PMID:15684432
- Cav3 (caveolin 3): acts upstream of or within, IMP PMID:15314230
- Raly (hnRNP-associated with lethal yellow): involved in, IDA PMID:27251289
- Dgat2 (diacylglycerol O-acyltransferase 2): involved in, IMP PMID:18252207
- Scarb1 (scavenger receptor class B, member 1): involved in, IMP PMID:19136670

Genes annotated directly: involved in, IBA (6):
- Nr1h5 (nuclear receptor subfamily 1, group H, member 5)
- Cyp39a1 (cytochrome P450, family 39, subfamily a, polypeptide 1)
- Pnlip (pancreatic lipase)
- Pnliprp1 (pancreatic lipase related protein 1)
- Pnliprp2 (pancreatic lipase-related protein 2)
- Cyp7b1 (cytochrome P450, family 7, subfamily b, polypeptide 1)

Genes annotated directly: involved in, ISO (7):
Ces1e, Ces1f, Ces1a, Lrp1b, Acox1, Rab7, Hdac9

Genes annotated directly: involved in, IBA; IEA; ISO (4):
- Lpl (lipoprotein lipase)
- Lipg (lipase G, endothelial type)
- Abcg5 (ATP binding cassette subfamily G member 5)
- Abcg1 (ATP binding cassette subfamily G member 1)

Genes annotated directly: involved in, IEA; ISO (11):
Rilp, Insig1, Apoa1, Vapa, Osbpl1a, Apoa4, Abca1, Dctn1, Lrp5, Lcat, Apoa5
